# cell motility involved in cerebral cortex radial glia guided migration

Organism: Bos taurus
Source: Gene Ontology annotations
Aspect: biological process
Evidence codes: IEA electronic annotation

The movement of a cell along the process of a radial glial cell involved in cerebral cortex glial-mediated radial migration.

Genes annotated directly (1):
- DAB2IP (DAB2 interacting protein): involved in, IEA

Further genes annotated to more specific terms (2):
SRGAP2, SUN2

Identifier: GO:0021814
Synonyms: cell locomotion involved in cerebral cortex glial-mediated radial migration
Parent terms: is a cell motility; part of cerebral cortex radial glia-guided migration
Child terms with annotated genes: modulation of microtubule cytoskeleton involved in cerebral cortex radial glia guided migration (2)
